Organism: Homo sapiens
Source: Human Phenotype Ontology gene annotations (part 1 of 6)

Genes with this phenotype in their diseases (2061):
- A2ML1: otitis media (OMIM:166760)
- A4GALT (alpha 1,4-galactosyltransferase (P1PK blood group)): NOR POLYAGGLUTINATION SYNDROME (OMIM:111400)
- AAGAB: palmoplantar keratoderma, punctate type 1A (OMIM:148600)
- AARS1: leukoencephalopathy, hereditary diffuse, with spheroids 2 (OMIM:619661); Charcot-Marie-Tooth disease axonal type 2N (OMIM:613287)
- ABCA1: hypoalphalipoproteinemia, primary, 1 (OMIM:604091)
- ABCA4: age related macular degeneration 2 (OMIM:153800)
- ABCA7: Alzheimer disease 9 (OMIM:608907)
- ABCB4: gallbladder disease 1 (OMIM:600803); cholestasis, intrahepatic, of pregnancy, 3 (OMIM:614972)
- ABCB6: familial pseudohyperkalemia (OMIM:609153); microphthalmia, isolated, with coloboma 7 (OMIM:614497); dyschromatosis universalis hereditaria 3 (OMIM:615402)
- ABCC1: hearing loss, autosomal dominant 77 (OMIM:618915)
- ABCC6: pseudoxanthoma elasticum (OMIM:177850)
- ABCC8: diabetes mellitus, transient neonatal, 2 (OMIM:610374); hyperinsulinemic hypoglycemia, familial, 1 (OMIM:256450); type 2 diabetes mellitus (OMIM:125853); 3 more
- ABCC9: hypertrichotic osteochondrodysplasia Cantu type (OMIM:239850); dilated cardiomyopathy 1O (OMIM:608569); atrial fibrillation, familial, 12 (OMIM:614050)
- ABCD3: (OMIM:621446)
- ABCG2: gout (OMIM:138900)
- ABL1: congenital heart defects and skeletal malformations syndrome (OMIM:617602)
- ACAN: spondyloepiphyseal dysplasia, Kimberley type (OMIM:608361); short stature and advanced bone age, with or without early-onset osteoarthritis and/or osteochondritis dissecans (OMIM:165800)
- ACD: dyskeratosis congenita, autosomal dominant 6 (OMIM:616553)
- ACOX1: Mitchell syndrome (OMIM:618960)
- ACTA1: congenital myopathy 2a, typical, autosomal dominant (OMIM:161800); congenital myopathy 2c, severe infantile, autosomal dominant (OMIM:620278); Scapulohumeroperoneal Myopathy (OMIM:616852)
- ACTA2: aortic aneurysm, familial thoracic 6 (OMIM:611788); multisystemic smooth muscle dysfunction syndrome (OMIM:613834); Moyamoya disease 5 (OMIM:614042)
- ACTB: ACTB-associated syndromic thrombocytopenia (OMIM:620475); Baraitser-Winter syndrome 1 (OMIM:243310); developmental malformations-deafness-dystonia syndrome (OMIM:607371)
- ACTC1: dilated cardiomyopathy 1R (OMIM:613424); hypertrophic cardiomyopathy 11 (OMIM:612098); atrial septal defect 5 (OMIM:612794)
- ACTG1: Baraitser-winter syndrome 2 (OMIM:614583, 5/7); autosomal dominant nonsyndromic hearing loss 20 (OMIM:604717)
- ACTG2: Megacystis-Microcolon-Intestinal Hypoperistalsis Syndrome 5 (OMIM:619431); visceral myopathy 1 (OMIM:155310)
- ACTL6B (actin like 6B): intellectual developmental disorder with severe speech and ambulation defects (OMIM:618470)
- ACTN1: platelet-type bleeding disorder 15 (OMIM:615193)
- ACTN2: dilated cardiomyopathy 1AA (OMIM:612158); myopathy, congenital, with structured cores and z-line abnormalities (OMIM:618654); myopathy, distal, 6, adult-onset, autosomal dominant (OMIM:618655)
- ACTN4: focal segmental glomerulosclerosis 1 (OMIM:603278)
- ACVR1: fibrodysplasia ossificans progressiva (OMIM:135100)
- ACVR1B: familial pancreatic carcinoma (OMIM:260350)
- ACVR2B: heterotaxy, visceral, 4, autosomal (OMIM:613751)
- ACVRL1: telangiectasia, hereditary hemorrhagic, type 2 (OMIM:600376)
- ADAM10: reticulate acropigmentation of Kitamura (OMIM:615537)
- ADAM17: hypotrichosis 16 (OMIM:621490)
- ADAR: dyschromatosis symmetrica hereditaria (OMIM:127400)
- ADCY10: hypercalciuria, absorptive, 2 (OMIM:143870)
- ADCY5 (adenylate cyclase 5): dyskinesia with orofacial involvement, autosomal dominant (OMIM:606703)
- ADGRE2: autosomal dominant vibratory urticaria (OMIM:125630)
- ADGRL1: developmental delay, behavioral abnormalities, and neuropsychiatric disorders (OMIM:620065)
- ADGRV1: febrile seizures, familial, 4 (OMIM:604352)
- ADH1C: late-onset Parkinson disease (OMIM:168600)
- ADIPOQ: Hypoadiponectinemia (OMIM:612556)
- ADNP: ADNP-related multiple congenital anomalies - intellectual disability - autism spectrum disorder (OMIM:615873)
- ADRA2A: lipodystrophy, familial partial, type 8 (OMIM:620679)
- ADRB1: short sleep, familial natural, 2 (OMIM:618591)
- ADRB3: inherited obesity (OMIM:601665)
- AFF3: KINSSHIP syndrome (OMIM:619297)
- AFF4: cognitive impairment - coarse facies - heart defects - obesity - pulmonary involvement - short stature - skeletal dysplasia syndrome (OMIM:616368)
- AFG3L2: spinocerebellar ataxia type 28 (OMIM:610246); optic atrophy 12 (OMIM:618977)
- AFP (alpha fetoprotein): hereditary persistence of alpha-fetoprotein (OMIM:615970)
- AGBL1: corneal dystrophy, Fuchs endothelial, 8 (OMIM:615523)
- AGO1: neurodevelopmental disorder with language delay and behavioral abnormalities, with or without seizures (OMIM:620292)
- AGO2: Lessel-Kreienkamp syndrome (OMIM:619149)
- AGRP: inherited obesity (OMIM:601665)
- AHDC1: AHDC1-related intellectual disability - obstructive sleep apnea - mild dysmorphism syndrome (OMIM:615829)
- AIP: ACTH-secreting pituitary adenoma (OMIM:219090); growth hormone secreting pituitary adenoma 1 (OMIM:102200)
- AIPL1: Leber congenital amaurosis 4 (OMIM:604393); retinitis pigmentosa (OMIM:268000)
- AIRE: autoimmune polyendocrine syndrome type 1 (OMIM:240300)
- AKAP9: long QT syndrome 11 (OMIM:611820)
- AKT1 (AKT serine/threonine kinase 1): hereditary breast carcinoma (OMIM:114480); Cowden syndrome 6 (OMIM:615109); colorectal cancer (OMIM:114500); 1 more
- AKT2: hypoinsulinemic hypoglycemia and body hemihypertrophy (OMIM:240900); type 2 diabetes mellitus (OMIM:125853)
- AKT3: megalencephaly-polymicrogyria-polydactyly-hydrocephalus syndrome 2 (OMIM:615937)
- ALB: hyperthyroxinemia, familial dysalbuminemic (OMIM:615999)
- ALDH18A1: hereditary spastic paraplegia 9A (OMIM:601162); cutis laxa, autosomal dominant 3 (OMIM:616603)
- ALDH2: Acute Alcohol Sensitivity (OMIM:610251)
- ALG10B: long QT syndrome 2 (OMIM:613688)
- ALG5: polycystic kidney disease 7 (OMIM:620056)
- ALG8: polycystic liver disease 3 with or without kidney cysts (OMIM:617874)
- ALOX5: inherited susceptibility to asthma (OMIM:600807)
- ALPK1: retinal dystrophy, optic nerve edema, splenomegaly, anhidrosis, and migraine headache syndrome (OMIM:614979)
- ALPL: adult hypophosphatasia (OMIM:146300)
- ALX4: Craniosynostosis 5 (OMIM:615529); parietal foramina 2 (OMIM:609597)
- AMOTL1: craniofaciocardiohepatic syndrome (OMIM:621192)
- AMTN: amelogenesis imperfecta type 3B (OMIM:617607)
- ANG: amyotrophic lateral sclerosis type 9 (OMIM:611895)
- ANGPT1: angioedema, hereditary, 5 (OMIM:619361)
- ANGPT2: lymphatic malformation 10 (OMIM:619369)
- ANK1 (ankyrin 1): hereditary spherocytosis type 1 (OMIM:182900)
- ANK2: cardiac arrhythmia, ankyrin-B-related (OMIM:600919)
- ANKH (ANKH inorganic pyrophosphate transport regulator): chondrocalcinosis 2 (OMIM:118600); craniometaphyseal dysplasia, autosomal dominant (OMIM:123000)
- ANKRD11: KBG syndrome (OMIM:148050)
- ANKRD17: Chopra-Amiel-Gordon syndrome (OMIM:619504)
- ANKRD26: thrombocytopenia 2 (OMIM:188000)
- ANLN: focal segmental glomerulosclerosis 8 (OMIM:616032)
- ANO1: moyamoya disease 7 (OMIM:620687)
- ANO3: dystonia 24 (OMIM:615034)
- ANO5: gnathodiaphyseal dysplasia (OMIM:166260)
- ANTXR1: capillary infantile hemangioma (OMIM:602089)
- ANXA11: amyotrophic lateral sclerosis type 23 (OMIM:617839); inclusion body myopathy and brain white matter abnormalities (OMIM:619733)
- ANXA5: pregnancy loss, recurrent, susceptibility to, 3 (OMIM:614391)
- AP1G1: Usmani-Riazuddin syndrome, autosomal dominant (OMIM:619467)
- AP1S3: psoriasis 15, pustular, susceptibility to (OMIM:616106)
- AP2M1: intellectual developmental disorder 60 with seizures (OMIM:618587)
- AP2S1 (adaptor related protein complex 2 subunit sigma 1): familial hypocalciuric hypercalcemia 3 (OMIM:600740)
- AP4E1: Familial Persistent Stuttering 1 (OMIM:184450)
- APC: desmoid tumor (OMIM:135290); colorectal cancer (OMIM:114500); gastric adenocarcinoma and proximal polyposis of the stomach (OMIM:619182); 1 more
- APCDD1: hypotrichosis 1 (OMIM:605389)
- APOA1: (OMIM:620657); primary hypoalphalipoproteinemia 2 (OMIM:619836)
- APOA2: hypercholesterolemia, familial, 1 (OMIM:143890)
- APOA4: autosomal dominant tubulointerstitial kidney disease 6 (OMIM:621106)
- APOA5: hypertriglyceridemia 1 (OMIM:145750); hyperlipoproteinemia type V (OMIM:144650)
- APOB: hypercholesterolemia, autosomal dominant, type B (OMIM:144010)
- APOE: age related macular degeneration 1 (OMIM:603075); Alzheimer disease 4 (OMIM:606889); Alzheimer disease 2 (OMIM:104310); 2 more
- APOL2: schizophrenia (OMIM:181500)
- APP: cerebral amyloid angiopathy, APP-related (OMIM:605714); Alzheimer disease type 1 (OMIM:104300)
- APPL1: maturity-onset diabetes of the young type 14 (OMIM:616511)
- AQP2: diabetes insipidus, nephrogenic, autosomal (OMIM:125800)
- AQP4: megalencephalic leukoencephalopathy with subcortical cysts 4, remitting (OMIM:620448)
- AQP5: palmoplantar keratoderma, Bothnian type (OMIM:600231)
- ARCN1: short stature, rhizomelic, with microcephaly, micrognathia, and developmental delay (OMIM:617164)
- ARF1: periventricular nodular heterotopia 8 (OMIM:618185)
- ARFGEF1: developmental delay, impaired speech, and behavioral abnormalities, with or without seizures (OMIM:619964)
- ARHGAP26: juvenile myelomonocytic leukemia (OMIM:607785)
- ARHGAP31: Adams-Oliver syndrome 1 (OMIM:100300)
- ARHGEF10: autosomal dominant slowed nerve conduction velocity (OMIM:608236)
- ARHGEF15: brain small vessel disease 5 with osteoporosis (OMIM:621331)
- ARID1A: intellectual disability, autosomal dominant 14 (OMIM:614607)
- ARID1B: Coffin-Siris syndrome 1 (OMIM:135900)
- ARID2: Coffin-Siris syndrome 6 (OMIM:617808)
- ARL2: microcornea, rod-cone dystrophy, cataract, and posterior staphyloma 1 (OMIM:619082)
- ARL3: retinitis pigmentosa 83 (OMIM:618173)
- ARL6: retinitis pigmentosa (OMIM:268000)
- ARMC5: ACTH-independent macronodular adrenal hyperplasia 2 (OMIM:615954)
- ARPC4: developmental delay, language impairment, and ocular abnormalities (OMIM:620141)
- ASB10: glaucoma 1, open angle, F (OMIM:603383)
- ASCL5: lobodontia (OMIM:187000)
- ASH1L: intellectual developmental disorder, autosomal dominant 52 (OMIM:617796)
- ASPN: osteoarthritis susceptibility 3 (OMIM:607850)
- ASPRV1: ichthyosis, lamellar, autosomal dominant (OMIM:146750)
- ASXL1: Bohring-Opitz syndrome (OMIM:605039)
- ASXL2: Shashi-Pena syndrome (OMIM:617190)
- ASXL3 (ASXL transcriptional regulator 3): Bainbridge-Ropers syndrome (OMIM:615485)
- ATAD3A: Harel-Yoon syndrome (OMIM:617183)
- ATL1: hereditary spastic paraplegia 3A (OMIM:182600); neuropathy, hereditary sensory, type 1D (OMIM:613708)
- ATL3: neuropathy, hereditary sensory, type 1F (OMIM:615632)
- ATM: hereditary breast carcinoma (OMIM:114480)
- ATN1: dentatorubral-pallidoluysian atrophy (OMIM:125370); congenital hypotonia, epilepsy, developmental delay, and digital anomalies (OMIM:618494)
- ATOH1: hearing loss, autosomal dominant 89 (OMIM:620284)
- ATP11A: auditory neuropathy, autosomal dominant 2 (OMIM:620384); hearing loss, autosomal dominant 84 (OMIM:619810)
- ATP1A1: hypomagnesemia, seizures, and impaired intellectual development 2 (OMIM:618314); Charcot-Marie-tooth disease, axonal, type 2DD (OMIM:618036)
- ATP1A2: developmental and epileptic encephalopathy 98 (OMIM:619605); alternating hemiplegia of childhood 1 (OMIM:104290); migraine, familial hemiplegic, 2 (OMIM:602481)
- ATP1A3: developmental and epileptic encephalopathy 99 (OMIM:619606); dystonia 12 (OMIM:128235); cerebellar ataxia-areflexia-pes cavus-optic atrophy-sensorineural hearing loss syndrome (OMIM:601338); 1 more
- ATP2A2: acrokeratosis verruciformis (OMIM:101900); Darier disease (OMIM:124200); Rhabdomyolysis 2 (OMIM:621236)
- ATP2B1: intellectual developmental disorder, autosomal dominant 66 (OMIM:619910)
- ATP2B2: hearing loss, autosomal dominant 82 (OMIM:619804)
- ATP2C1: Hailey-Hailey disease (OMIM:169600)
- ATP5F1A: mitochondrial complex V (ATP synthase) deficiency, nuclear type 4A (OMIM:620358)
- ATP5F1B (ATP synthase F1 subunit beta): Dystonia 38, susceptibility to (OMIM:621502); hypermetabolism due to uncoupled mitochondrial oxidative phosphorylation 2 (OMIM:620085)
- ATP5MC3: dystonia, early-onset, and/or spastic paraplegia (OMIM:619681)
- ATP6V0A1: developmental and epileptic encephalopathy 104 (OMIM:619970)
- ATP6V0C: epilepsy, early-onset, 3, with or without developmental delay (OMIM:620465)
- ATP6V1A: developmental and epileptic encephalopathy 93 (OMIM:618012)
- ATP6V1B2: Zimmermann-Laband syndrome 2 (OMIM:616455); autosomal dominant deafness - onychodystrophy syndrome (OMIM:124480)
- ATP8B1 (ATPase phospholipid transporting 8B1): cholestasis, intrahepatic, of pregnancy, 1 (OMIM:147480)
- ATR: familial cutaneous telangiectasia and oropharyngeal predisposition cancer syndrome (OMIM:614564)
- ATXN1 (ataxin 1): spinocerebellar ataxia type 1 (OMIM:164400)
- ATXN10 (ataxin 10): spinocerebellar ataxia type 10 (OMIM:603516)
- ATXN2: spinocerebellar ataxia type 2 (OMIM:183090); late-onset Parkinson disease (OMIM:168600)
- ATXN3: Machado-Joseph disease (OMIM:109150); late-onset Parkinson disease (OMIM:168600)
- ATXN7: spinocerebellar ataxia 7 (OMIM:164500)
- ATXN7L3: Harel-Tora neurodevelopmental syndrome (OMIM:621377)
- ATXN8: spinocerebellar ataxia type 8 (OMIM:608768)
- ATXN8OS: spinocerebellar ataxia type 8 (OMIM:608768); late-onset Parkinson disease (OMIM:168600)
- AURKA: colorectal cancer (OMIM:114500)
- AUTS2 (activator of transcription and developmental regulator AUTS2): autism spectrum disorder due to AUTS2 deficiency (OMIM:615834)
- AVP: neurohypophyseal diabetes insipidus (OMIM:125700)
- AXIN2: colorectal cancer (OMIM:114500); oligodontia-cancer predisposition syndrome (OMIM:608615)
- B2M: (OMIM:620659)
- B3GALNT1: NOR POLYAGGLUTINATION SYNDROME (OMIM:111400)
- BACH2: immunodeficiency 60 (OMIM:618394)
- BAG3: Charcot-Marie-Tooth disease axonal type 2JJ (OMIM:621095); autosomal dominant distal hereditary motor neuronopathy 15 (OMIM:621094); myofibrillar myopathy 6 (OMIM:612954); 1 more
- BAIAP2 (BAR/IMD domain containing adaptor protein 2): developmental and epileptic encephalopathy 120 (OMIM:621468)
- BAP1: BAP1-related tumor predisposition syndrome (OMIM:614327); uveal melanoma (OMIM:606661); Kury-Isidor syndrome (OMIM:619762)
- BARD1: hereditary breast carcinoma (OMIM:114480)
- BAX: colorectal cancer (OMIM:114500)
- BCL11A: Dias-Logan syndrome (OMIM:617101)
- BCL11B: intellectual developmental disorder with speech delay, dysmorphic facies, and t-cell abnormalities (OMIM:618092); immunodeficiency 49 (OMIM:617237)
- BCO1: hereditary hypercarotenemia and vitamin A deficiency (OMIM:115300)
- BEAN1: spinocerebellar ataxia type 31 (OMIM:117210)
- BEST1: autosomal dominant vitreoretinochoroidopathy (OMIM:193220); retinitis pigmentosa 50 (OMIM:613194); vitelliform macular dystrophy 2 (OMIM:153700)
- BFSP1: cataract 33 (OMIM:611391)
- BFSP2 (beaded filament structural protein 2): cataract 12 multiple types (OMIM:611597)
- BHLHE41: short sleep, familial natural, 1 (OMIM:612975)
- BICC1: renal dysplasia, cystic, susceptibility to (OMIM:601331)
- BICD2: autosomal dominant childhood-onset proximal spinal muscular atrophy with contractures (OMIM:615290); spinal muscular atrophy, lower extremity-predominant, 2b, prenatal onset, autosomal dominant (OMIM:618291)
- BICRA (BRD4 interacting chromatin remodeling complex associated protein): Coffin-Siris syndrome 12 (OMIM:619325)
- BLK: maturity-onset diabetes of the young type 11 (OMIM:613375)
- BLVRA: hyperbiliverdinemia (OMIM:614156)
- BMP2: brachydactyly type A2 (OMIM:112600); short stature, facial dysmorphism, and skeletal anomalies with or without cardiac anomalies 1 (OMIM:617877)
- BMP4: microphthalmia with brain and digit anomalies (OMIM:607932)
- BMP6: iron overload, susceptibility to (OMIM:620121)
- BMPR1A: juvenile polyposis syndrome (OMIM:174900); polyposis syndrome, hereditary mixed, 2 (OMIM:610069)
- BMPR1B: brachydactyly type A2 (OMIM:112600); brachydactyly type A1D (OMIM:616849)
- BMPR2: pulmonary hypertension, primary, 1 (OMIM:178600); pulmonary venoocclusive disease 1 (OMIM:265450)
- BMS1: aplasia cutis congenita (OMIM:107600)
- BNC1: premature ovarian failure 16 (OMIM:618723)
- BNC2: lower urinary tract obstruction, congenital (OMIM:618612)
- BPTF: neurodevelopmental disorder with dysmorphic facies and distal limb anomalies (OMIM:617755); Kaposi sarcoma, susceptibility to (OMIM:148000)
- BRAF: cardiofaciocutaneous syndrome 1 (OMIM:115150); colorectal cancer (OMIM:114500); lung cancer (OMIM:211980); 4 more
- BRCA1: hereditary breast carcinoma (OMIM:114480); breast-ovarian cancer, familial, susceptibility to, 1 (OMIM:604370)
- BRCA2: hereditary breast carcinoma (OMIM:114480); familial prostate carcinoma (OMIM:176807); breast-ovarian cancer, familial, susceptibility to, 2 (OMIM:612555); 2 more
- BRD4 (bromodomain containing 4): Cornelia de Lange syndrome 6 (OMIM:620568)
- BRIP1: hereditary breast carcinoma (OMIM:114480)
- BSCL2: hereditary spastic paraplegia 17 (OMIM:270685); neuronopathy, distal hereditary motor, type 5C (OMIM:619112)
- BTNL2: sarcoidosis, susceptibility to, 2 (OMIM:612387)
- BUB1: colorectal cancer (OMIM:114500)
- BUB1B: colorectal cancer (OMIM:114500); Premature Chromatid Separation Trait (OMIM:176430)
- C10orf71: dilated cardiomyopathy 10Q (OMIM:621251)
- C19orf12: neurodegeneration with brain iron accumulation 4 (OMIM:614298)
- C1QTNF5: late-onset retinal degeneration (OMIM:605670)
- C1R: Ehlers-Danlos syndrome, periodontal type 1 (OMIM:130080)
- C1S: Ehlers-Danlos syndrome, periodontal type 2 (OMIM:617174)
- C3: atypical hemolytic-uremic syndrome with C3 anomaly (OMIM:612925)
- C9: age related macular degeneration 15 (OMIM:615591)
- C9orf72: frontotemporal dementia and/or amyotrophic lateral sclerosis 1 (OMIM:105550)
- CACNA1A: spinocerebellar ataxia type 6 (OMIM:183086); episodic ataxia type 2 (OMIM:108500); migraine, familial hemiplegic, 1 (OMIM:141500); 1 more
- CACNA1C: Timothy syndrome (OMIM:601005); neurodevelopmental disorder with hypotonia, language delay, and skeletal defects with or without seizures (OMIM:620029); long QT syndrome 8 (OMIM:618447); 1 more
- CACNA1D: aldosterone-producing adenoma with seizures and neurological abnormalities (OMIM:615474)
- CACNA1E: developmental and epileptic encephalopathy, 69 (OMIM:618285)
- CACNA1G: spinocerebellar ataxia 42, early-onset, severe, with neurodevelopmental deficits (OMIM:618087); spinocerebellar ataxia type 42 (OMIM:616795)
- CACNA1H: hyperaldosteronism, familial, type IV (OMIM:617027)
- CACNA1I: neurodevelopmental disorder with speech impairment and with or without seizures (OMIM:620114)
- CACNA1S: hypokalemic periodic paralysis, type 1 (OMIM:170400); Thyrotoxic Periodic Paralysis (OMIM:188580); malignant hyperthermia, susceptibility to, 5 (OMIM:601887); 1 more
- CACNB2: Brugada syndrome 4 (OMIM:611876)
- CACNB4: epilepsy, idiopathic generalized, susceptibility to, 9 (OMIM:607682); episodic ataxia type 5 (OMIM:613855)
- CACNG2: intellectual developmental disorder, autosomal dominant 10 (OMIM:614256)
- CADM3: Charcot-Marie-Tooth disease, axonal, type 2FF (OMIM:619519)
- CALCR: osteoporosis (OMIM:166710)
- CALM1 (calmodulin 1): long QT syndrome 14 (OMIM:616247); catecholaminergic polymorphic ventricular tachycardia 4 (OMIM:614916)
- CALM2 (calmodulin 2): long QT syndrome 15 (OMIM:616249)
- CALM3: long QT syndrome 16 (OMIM:618782)
- CALR: thrombocythemia 1 (OMIM:187950)
- CAMK2A: intellectual developmental disorder, autosomal dominant 53 (OMIM:617798)
- CAMK2B: intellectual developmental disorder, autosomal dominant 54 (OMIM:617799)
- CAMK2G: intellectual developmental disorder 59 (OMIM:618522)
- CAMTA1: cerebellar dysfunction with variable cognitive and behavioral abnormalities (OMIM:614756)
- CAPN3: muscular dystrophy, limb-girdle, autosomal dominant 4 (OMIM:618129)
- CAPN5: CAPN5-related vitreoretinopathy (OMIM:193235)
- CAPRIN1: neurodegeneration, childhood-onset, with cerebellar ataxia and cognitive decline (OMIM:620636); neurodevelopmental disorder with language impairment, autism, and attention deficit-hyperactivity disorder (OMIM:620782)
- CARD11: BENTA disease (OMIM:616452); immunodeficiency 11b with atopic dermatitis (OMIM:617638)
- CARD14: psoriasis 2 (OMIM:602723); familial pityriasis rubra pilaris (OMIM:173200)
- CARD8: inflammatory bowel disease 30 (OMIM:619079)
- CARTPT: inherited obesity (OMIM:601665)
- CASP10: autoimmune lymphoproliferative syndrome type 2A (OMIM:603909)
- CASP8: hereditary breast carcinoma (OMIM:114480); lung cancer (OMIM:211980)
- CASQ1: myopathy due to calsequestrin and SERCA1 protein overload (OMIM:616231)
- CASQ2: catecholaminergic polymorphic ventricular tachycardia 1 (OMIM:604772)
- CASR: epilepsy, idiopathic generalized, susceptibility to, 8 (OMIM:612899); neonatal severe primary hyperparathyroidism (OMIM:239200); autosomal dominant hypocalcemia 1 (OMIM:601198); 1 more
- CAV1: partial lipodystrophy, congenital cataracts, and neurodegeneration syndrome (OMIM:606721); pulmonary hypertension, primary, 3 (OMIM:615343)
- CAV3 (caveolin 3): isolated elevated serum creatine phosphokinase levels (OMIM:123320); hypertrophic cardiomyopathy 1 (OMIM:192600); rippling muscle disease 2 (OMIM:606072); 2 more
- CBFB: cleidocranial dysplasia 2 (OMIM:620099)
- CBL: CBL-related disorder (OMIM:613563); juvenile myelomonocytic leukemia (OMIM:607785)
- CCDC50: autosomal dominant nonsyndromic hearing loss 44 (OMIM:607453)
- CCDC78: congenital myopathy with internal nuclei and atypical cores (OMIM:614807)
- CCDC88C: spinocerebellar ataxia type 40 (OMIM:616053)
- CCL11: inherited susceptibility to asthma (OMIM:600807)
- CCM2: cerebral cavernous malformation 2 (OMIM:603284); cerebral cavernous malformation 1 (OMIM:116860)
- CCN2: spondyloepimetaphyseal dysplasia, Li-Shao-Li type (OMIM:621099)
- CCND1: colorectal cancer (OMIM:114500); von Hippel-Lindau disease (OMIM:193300)
- CCND2: megalencephaly-polymicrogyria-polydactyly-hydrocephalus syndrome 3 (OMIM:615938)
- CCNF: frontotemporal dementia and/or amyotrophic lateral sclerosis 5 (OMIM:619141)
- CCNK: intellectual developmental disorder with hypertelorism and distinctive facies (OMIM:618147)
- CCT3: neurodevelopmental disorder with speech or visual impairment and brain hypomyelination (OMIM:621034)
- CD164: autosomal dominant nonsyndromic hearing loss 66 (OMIM:616969)
- CD19: immunodeficiency, common variable, 2 (OMIM:240500)
- CD46: atypical hemolytic-uremic syndrome with MCP/CD46 anomaly (OMIM:612922)
- CD96: C syndrome (OMIM:211750)
- CDC42: Takenouchi-Kosaki syndrome (OMIM:616737)
- CDC42BPB: Chilton-Okur-Chung neurodevelopmental syndrome (OMIM:619841)
- CDC73 (cell division cycle 73): hyperparathyroidism 1 (OMIM:145000); hyperparathyroidism 2 with jaw tumors (OMIM:145001); parathyroid gland carcinoma (OMIM:608266)
- CDH1: endometrial cancer (OMIM:608089); hereditary breast carcinoma (OMIM:114480); ovarian cancer (OMIM:167000); 2 more
- CDH11: Teebi hypertelorism syndrome 2 (OMIM:619736)
- CDH15: intellectual developmental disorder, autosomal dominant 3 (OMIM:612580)
- CDH2: arrhythmogenic right ventricular dysplasia, familial, 14 (OMIM:618920); agenesis of corpus callosum, cardiac, ocular, and genital syndrome (OMIM:618929)
- CDH23 (cadherin related 23): pituitary adenoma 5 (OMIM:617540)
- CDK13 (cyclin dependent kinase 13): congenital heart defects, dysmorphic facial features, and intellectual developmental disorder (OMIM:617360)
- CDK19: developmental and epileptic encephalopathy, 87 (OMIM:618916)
- CDK4: melanoma, cutaneous malignant, susceptibility to, 3 (OMIM:609048)
- CDK8: intellectual developmental disorder with hypotonia and behavioral abnormalities (OMIM:618748)
- CDKN1B: multiple endocrine neoplasia type 4 (OMIM:610755)
- CDKN1C: IMAGe syndrome (OMIM:614732); Beckwith-Wiedemann syndrome (OMIM:130650)
- CDKN2A: melanoma and neural system tumor syndrome (OMIM:155755); melanoma-pancreatic cancer syndrome (OMIM:606719); melanoma, cutaneous malignant, susceptibility to, 2 (OMIM:155601)
- CDON: holoprosencephaly 11 (OMIM:614226)
- CDSN: hypotrichosis 2 (OMIM:146520)
- CEACAM16: autosomal dominant nonsyndromic hearing loss 4B (OMIM:614614)
- CEBPA: acute myeloid leukemia (OMIM:601626)
- CEL: maturity-onset diabetes of the young type 8 (OMIM:609812)
- CELA2A: abdominal obesity-metabolic syndrome 4 (OMIM:618620)
- CELF2: developmental and epileptic encephalopathy 97 (OMIM:619561)
- CELSR1: lymphatic malformation 9 (OMIM:619319); yellow nail syndrome (OMIM:153300)
- CEP85L: lissencephaly 10 (OMIM:618873)
- CERT1: intellectual disability, autosomal dominant 34 (OMIM:616351)
- CES1: Monocyte Esterase Deficiency (OMIM:618057)
- CETP: cholesterol-ester transfer protein deficiency (OMIM:143470)
- CFAP418: retinitis pigmentosa (OMIM:268000)
- CFAP43: normal pressure hydrocephalus (OMIM:236690)
- CFB: atypical hemolytic-uremic syndrome with B factor anomaly (OMIM:612924)
- CFC1: heterotaxy, visceral, 2, autosomal (OMIM:605376)
- CFH: hemolytic uremic syndrome, atypical, susceptibility to, 1 (OMIM:235400); complement factor H deficiency (OMIM:609814); basal laminar drusen (OMIM:126700); 1 more
- CFHR1: hemolytic uremic syndrome, atypical, susceptibility to, 1 (OMIM:235400); age related macular degeneration 1 (OMIM:603075)
- CFHR3: hemolytic uremic syndrome, atypical, susceptibility to, 1 (OMIM:235400); age related macular degeneration 1 (OMIM:603075)
- CFHR5: C3 glomerulonephritis (OMIM:614809)
- CFI: atypical hemolytic-uremic syndrome with I factor anomaly (OMIM:612923); age related macular degeneration 13 (OMIM:615439)
- CFTR: hereditary chronic pancreatitis (OMIM:167800); bronchiectasis with or without elevated sweat chloride 1 (OMIM:211400)
- CHAMP1: neurodevelopmental disorder with hypotonia, impaired language, and dysmorphic features (OMIM:616579)
- CHASERR: neurodevelopmental disorder with dysmorphic facies, absent speech and ambulation, and brain abnormalities (OMIM:621012)
- CHCHD10: frontotemporal dementia and/or amyotrophic lateral sclerosis 2 (OMIM:615911); lower motor neuron syndrome with late-adult onset (OMIM:615048); autosomal dominant mitochondrial myopathy with exercise intolerance (OMIM:616209)
- CHCHD2 (coiled-coil-helix-coiled-coil-helix domain containing 2): Parkinson disease 22, autosomal dominant (OMIM:616710)
- CHD1 (chromodomain helicase DNA binding protein 1): Pilarowski-Bjornsson syndrome (OMIM:617682)
- CHD2: developmental and epileptic encephalopathy 94 (OMIM:615369)
- CHD3: Snijders Blok-Campeau syndrome (OMIM:618205)
- CHD4: Sifrim-Hitz-Weiss syndrome (OMIM:617159)
- CHD5: parenti-mignot neurodevelopmental syndrome (OMIM:619873)
- CHD7: CHARGE syndrome (OMIM:214800); hypogonadotropic hypogonadism 5 with or without anosmia (OMIM:612370)
- CHD8 (chromodomain helicase DNA binding protein 8): intellectual developmental disorder with autism and macrocephaly (OMIM:615032)
- CHEK1: oocyte/zygote/embryo maturation arrest 21 (OMIM:620610)
- CHEK2: Li-Fraumeni syndrome 2 (OMIM:609265); familial prostate carcinoma (OMIM:176807)
- CHI3L1: schizophrenia (OMIM:181500)
- CHIC2: acute myeloid leukemia (OMIM:601626)
- CHMP2B: frontotemporal dementia and/or amyotrophic lateral sclerosis 7 (OMIM:600795)
- CHMP4B: cataract 31 multiple types (OMIM:605387)
- CHN1: Duane retraction syndrome 2 (OMIM:604356)
- CHRNA1: myasthenic syndrome, congenital, 1B, fast-channel (OMIM:608930); myasthenic syndrome, congenital, 1A, slow-channel (OMIM:601462)
- CHRNA2: autosomal dominant nocturnal frontal lobe epilepsy 4 (OMIM:610353)
- CHRNA4: autosomal dominant nocturnal frontal lobe epilepsy 1 (OMIM:600513)
- CHRNA7: chromosome 15q13.3 microdeletion syndrome (OMIM:612001)
- CHRNB1: congenital myasthenic syndrome 2A (OMIM:616313)
- CHRNB2: autosomal dominant nocturnal frontal lobe epilepsy 3 (OMIM:605375)
- CHRND: congenital myasthenic syndrome 3A (OMIM:616321)
- CHRNE: congenital myasthenic syndrome 4A (OMIM:605809)
- CIC: intellectual developmental disorder, autosomal dominant 45 (OMIM:617600)
- CILK1: juvenile myoclonic epilepsy 10 (OMIM:617924)
- CITED2: atrial septal defect 8 (OMIM:614433); ventricular septal defect 2 (OMIM:614431)
- CLCN1: myotonia congenita, autosomal dominant (OMIM:160800)
- CLCN2: epilepsy, idiopathic generalized, susceptibility to, 11 (OMIM:607628); familial hyperaldosteronism type II (OMIM:605635)
- CLCN3: neurodevelopmental disorder with hypotonia and brain abnormalities (OMIM:619512)
- CLCN6: neuronal ceroid lipofuscinosis 15 (OMIM:619173)
- CLCN7: autosomal dominant osteopetrosis 2 (OMIM:166600); hypopigmentation, organomegaly, and delayed myelination and development (OMIM:618541)
- CLDN11: leukodystrophy, hypomyelinating, 22 (OMIM:619328)
- CLEC3B: macular dystrophy, retinal, 4 (OMIM:619977)
- CLPB: 3-methylglutaconic aciduria type 7a (OMIM:619835); neutropenia, severe congenital, 9, autosomal dominant (OMIM:619813)
- CLPX (caseinolytic mitochondrial matrix peptidase chaperone subunit X): protoporphyria, erythropoietic, 2 (OMIM:618015)
- CLRN1: retinitis pigmentosa (OMIM:268000)
- CLTC: intellectual developmental disorder, autosomal dominant 56 (OMIM:617854)
- CNBP: myotonic dystrophy type 2 (OMIM:602668)
- CNGA1: retinitis pigmentosa (OMIM:268000)
- CNNM2: hypomagnesemia, seizures, and impaired intellectual development 1 (OMIM:616418); renal hypomagnesemia 6 (OMIM:613882)

Phenotype: Autosomal dominant inheritance
A mode of inheritance that is observed for traits related to a gene encoded on one of the autosomes (i.e., the human chromosomes 1-22) in which a trait manifests in heterozygotes. In the context of medical genetics, an autosomal dominant disorder is caused when a single copy of the mutant allele is present. Males and females are affected equally, and can both transmit the disorder with a risk of 50% for each child of inheriting the mutant allele.
Identifier: HP:0000006
Synonyms: Autosomal dominant; monoallelic_autosomal
Parent terms: is a Mendelian inheritance
